# alcoholic hepatitis

Organism: Homo sapiens
Source: Harmonizome dataset DISEASES Text-mining Gene-Disease Association Evidence Scores
Set type: disease
Association: gene-disease associations from automated text-mining of biomedical literature
Measurement: association by text-mining

Genes (120):
F2, CYP2E1, ALB, TNF, GOT1, GOT2, CXCL8, PPP1R12A, NOSIP, GGT1, UBA5, UBA6, UFC1, NOSTRIN, KRT18, CD79A, LBP, ALPG, ALPP, ALPL, GGT2P, IL6, ASPH, GOT1L1, UFM1,
MDFI, ICAM1, SRSF4, GRB2, ALLC, KRT8, TF, GCG, TNFRSF1A, ALG10, MARS1, CRP, ALDH1B1, GLUD2, IL3RA, AASS, ADAMTS13, FAF1, TNFRSF12A, CCL2, ADGRL4, EHMT1, ALDH2, IL10, APOA1,
ALDOC, IL22, GPT2, INS, TNFRSF1B, DGAT2, TSC22D3, BIN2, LMNB2, APOA2, IL1A, TLR4, MAPK10, DECR1, AFP, BCHE, IL1B, CCL3, RAF1, FASLG, GPX5, GPX4, ALDOB, TTR, GPX1,
IRF3, CD4, SMTN, PPCS, ALDOA, SPP1, THEM5, SOD2, CAT, LARS1, PRMT1, HP, ABCB4, CCL20, LPIN1, HPR, ADCY8, HVCN1, PDE4B, CXCL6, IL1R2, CHPF, RAP1A, TIMP1, IL18BP,
ALDH3A2, CARD17P, GRB7, GPT, GLUD1, CUL3, CCL1, AMFR, LIFR, FUT4, MAVS, GSTA3, TP53INP1, GSTA2, DNTT, GSTA4, GSTA1, SMPD2, F5, CD163
